Neoplasm of uncertain behavior of breast
Homo sapiens, Enrichr library PheWeb 2019

Set type: genes mapped to variants associated with a trait
Resource: http://pheweb.sph.umich.edu/

Genes (12):
COX19, DACH2, HSD17B4, PRR16, PUF60, B3GAT1, RBFOX1, TMEM74B, NAALADL2, CACNA1B, MSANTD4, NCAM2
